GO term: G protein-coupled serotonin receptor binding
Species: Gallus gallus
Database: Gene Ontology annotations
Description: Binding to a metabotropic serotonin receptor.
Identifier: GO:0031821
Synonyms: G-protein coupled serotonin receptor binding; metabotropic 5-hydroxytryptamine receptor binding; metabotropic serotonin receptor binding
Parent terms: is a G protein-coupled receptor binding
Aspect: molecular function
Evidence codes: IBA biological aspect of ancestor

Genes annotated directly (1):
- GNAI1 (G protein subunit alpha i1): enables, IBA
